BPIFB4 (Homo sapiens): relations recorded in curated interaction databases

BPIFB4 interacts with ATF2 (BIND) [PMID 15546613]; BRCA2 (BioGRID) [PMID 27433848]; CREBBP (BIND) [PMID 15616580]; E2F1 (BIND) [PMID 10766737, 11799067]; E2F2 (BIND) [PMID 10766737]; E2F3 (BIND) [PMID 10766737]; E2F4 (BIND) [PMID 10766737, 11799067, 15525513, 15782160]; ELP3 (BIND) [PMID 15616580]; ERBB2 (BIND) [PMID 15380516]; H3-3A (BIND) [PMID 15616580]; H3-3B (BIND) [PMID 15616580]; IFI35 (BIND) [PMID 15380516]; JUN (BIND) [PMID 15546613]; POLR2A (BIND) [PMID 15899964]; RBL2 (BIND) [PMID 10766737, 15525513]; SMARCA4 (BIND) [PMID 15616580]; TAF1 (BIND) [PMID 15899964].